# REL (REL proto-oncogene, NF-kB subunit) (part 2 of 4)

Organism: Homo sapiens
Source: GTRD 20.06
Method: at least one ChIP-seq meta-cluster of the factor in the promoter, -1000 to +100 bp from the transcription start site

Bound genes, continued:
ENSG00000197536, ENSG00000197794, ENSG00000197912, ENSG00000197943, ENSG00000198106, ENSG00000198948, ENSG00000200084, ENSG00000200895, ENSG00000202360, ENSG00000203395, ENSG00000203441, ENSG00000203497, ENSG00000203546, ENSG00000203709, ENSG00000203761, ENSG00000203804, ENSG00000204403, ENSG00000205464, ENSG00000205534, ENSG00000205794, ENSG00000206417, ENSG00000206828, ENSG00000212127, ENSG00000213160, ENSG00000213332,
ENSG00000213888, ENSG00000213904, ENSG00000213999, ENSG00000214106, ENSG00000214145, ENSG00000214189, ENSG00000214265, ENSG00000214347, ENSG00000214369, ENSG00000214559, ENSG00000214826, ENSG00000214900, ENSG00000215006, ENSG00000215067, ENSG00000215154, ENSG00000215440, ENSG00000215447, ENSG00000215464, ENSG00000215790, ENSG00000215878, ENSG00000216331, ENSG00000216775, ENSG00000217801, ENSG00000217825, ENSG00000218018,
ENSG00000218596, ENSG00000220412, ENSG00000220804, ENSG00000222438, ENSG00000223401, ENSG00000223473, ENSG00000223475, ENSG00000223478, ENSG00000223635, ENSG00000223653, ENSG00000223725, ENSG00000223734, ENSG00000223745, ENSG00000223768, ENSG00000223797, ENSG00000224032, ENSG00000224043, ENSG00000224078, ENSG00000224157, ENSG00000224187, ENSG00000224220, ENSG00000224311, ENSG00000224358, ENSG00000224467, ENSG00000224505,
ENSG00000224614, ENSG00000224647, ENSG00000224656, ENSG00000224758, ENSG00000224786, ENSG00000224897, ENSG00000225039, ENSG00000225138, ENSG00000225407, ENSG00000225422, ENSG00000225513, ENSG00000225720, ENSG00000225806, ENSG00000225813, ENSG00000225864, ENSG00000225880, ENSG00000225885, ENSG00000225914, ENSG00000225975, ENSG00000226200, ENSG00000226314, ENSG00000226419, ENSG00000226465, ENSG00000226659, ENSG00000226756,
ENSG00000226803, ENSG00000226853, ENSG00000226856, ENSG00000226864, ENSG00000226942, ENSG00000226944, ENSG00000227036, ENSG00000227110, ENSG00000227262, ENSG00000227398, ENSG00000227436, ENSG00000227492, ENSG00000227508, ENSG00000227540, ENSG00000227671, ENSG00000227775, ENSG00000227799, ENSG00000227803, ENSG00000228015, ENSG00000228043, ENSG00000228144, ENSG00000228175, ENSG00000228201, ENSG00000228265, ENSG00000228274,
ENSG00000228288, ENSG00000228293, ENSG00000228322, ENSG00000228327, ENSG00000228350, ENSG00000228393, ENSG00000228404, ENSG00000228506, ENSG00000228590, ENSG00000228624, ENSG00000228782, ENSG00000228801, ENSG00000229097, ENSG00000229172, ENSG00000229388, ENSG00000229539, ENSG00000229715, ENSG00000229723, ENSG00000229766, ENSG00000229862, ENSG00000229931, ENSG00000229947, ENSG00000229989, ENSG00000230021, ENSG00000230124,
ENSG00000230138, ENSG00000230155, ENSG00000230185, ENSG00000230337, ENSG00000230438, ENSG00000230521, ENSG00000230530, ENSG00000230538, ENSG00000230641, ENSG00000230658, ENSG00000230832, ENSG00000230860, ENSG00000230866, ENSG00000230955, ENSG00000231032, ENSG00000231102, ENSG00000231154, ENSG00000231188, ENSG00000231265, ENSG00000231294, ENSG00000231304, ENSG00000231328, ENSG00000231441, ENSG00000231544, ENSG00000231584,
ENSG00000231703, ENSG00000231728, ENSG00000231770, ENSG00000231793, ENSG00000231802, ENSG00000231808, ENSG00000231840, ENSG00000231856, ENSG00000231881, ENSG00000231884, ENSG00000231916, ENSG00000232098, ENSG00000232104, ENSG00000232298, ENSG00000232445, ENSG00000232815, ENSG00000232849, ENSG00000232963, ENSG00000233008, ENSG00000233058, ENSG00000233117, ENSG00000233170, ENSG00000233203, ENSG00000233246, ENSG00000233396,
ENSG00000233483, ENSG00000233529, ENSG00000233547, ENSG00000233626, ENSG00000233672, ENSG00000233797, ENSG00000233806, ENSG00000233825, ENSG00000233902, ENSG00000233937, ENSG00000234062, ENSG00000234174, ENSG00000234350, ENSG00000234494, ENSG00000234509, ENSG00000234636, ENSG00000234663, ENSG00000234695, ENSG00000234699, ENSG00000234816, ENSG00000235013, ENSG00000235042, ENSG00000235058, ENSG00000235084, ENSG00000235151,
ENSG00000235181, ENSG00000235214, ENSG00000235354, ENSG00000235361, ENSG00000235366, ENSG00000235790, ENSG00000235910, ENSG00000235944, ENSG00000236008, ENSG00000236021, ENSG00000236200, ENSG00000236216, ENSG00000236269, ENSG00000236514, ENSG00000236519, ENSG00000236617, ENSG00000237004, ENSG00000237054, ENSG00000237298, ENSG00000237301, ENSG00000237436, ENSG00000237438, ENSG00000237590, ENSG00000237753, ENSG00000237786,
ENSG00000237945, ENSG00000238018, ENSG00000238045, ENSG00000238058, ENSG00000238063, ENSG00000238123, ENSG00000238132, ENSG00000238164, ENSG00000238251, ENSG00000238287, ENSG00000238290, ENSG00000239500, ENSG00000239523, ENSG00000239899, ENSG00000239969, ENSG00000239985, ENSG00000240050, ENSG00000240063, ENSG00000240180, ENSG00000240429, ENSG00000240790, ENSG00000240875, ENSG00000242073, ENSG00000242267, ENSG00000242337,
ENSG00000242444, ENSG00000243024, ENSG00000243479, ENSG00000244036, ENSG00000244513, ENSG00000244560, ENSG00000244573, ENSG00000244627, ENSG00000244879, ENSG00000245059, ENSG00000245261, ENSG00000245281, ENSG00000245322, ENSG00000245468, ENSG00000245552, ENSG00000245694, ENSG00000245750, ENSG00000245904, ENSG00000245910, ENSG00000245958, ENSG00000246095, ENSG00000246250, ENSG00000246263, ENSG00000246560, ENSG00000246627,
ENSG00000246877, ENSG00000246889, ENSG00000247199, ENSG00000247317, ENSG00000247324, ENSG00000247699, ENSG00000247735, ENSG00000248092, ENSG00000248101, ENSG00000248121, ENSG00000248275, ENSG00000248503, ENSG00000248587, ENSG00000248668, ENSG00000248693, ENSG00000248727, ENSG00000248861, ENSG00000248884, ENSG00000248925, ENSG00000249069, ENSG00000249085, ENSG00000249141, ENSG00000249209, ENSG00000249240, ENSG00000249249,
ENSG00000249334, ENSG00000249372, ENSG00000249494, ENSG00000249572, ENSG00000249673, ENSG00000249679, ENSG00000249741, ENSG00000249846, ENSG00000249898, ENSG00000250061, ENSG00000250159, ENSG00000250222, ENSG00000250299, ENSG00000250330, ENSG00000250519, ENSG00000250562, ENSG00000250634, ENSG00000250644, ENSG00000250666, ENSG00000250770, ENSG00000250900, ENSG00000250938, ENSG00000251298, ENSG00000251301, ENSG00000251396,
ENSG00000251445, ENSG00000251535, ENSG00000251675, ENSG00000252139, ENSG00000252211, ENSG00000252839, ENSG00000253133, ENSG00000253181, ENSG00000253234, ENSG00000253320, ENSG00000253390, ENSG00000253395, ENSG00000253535, ENSG00000253582, ENSG00000253603, ENSG00000253618, ENSG00000253669, ENSG00000253695, ENSG00000253720, ENSG00000253845, ENSG00000254027, ENSG00000254145, ENSG00000254333, ENSG00000254450, ENSG00000254635,
ENSG00000254678, ENSG00000254732, ENSG00000254762, ENSG00000254791, ENSG00000254860, ENSG00000254887, ENSG00000254929, ENSG00000254979, ENSG00000255045, ENSG00000255073, ENSG00000255104, ENSG00000255121, ENSG00000255139, ENSG00000255144, ENSG00000255145, ENSG00000255198, ENSG00000255234, ENSG00000255254, ENSG00000255292, ENSG00000255326, ENSG00000255339, ENSG00000255432, ENSG00000255439, ENSG00000255507, ENSG00000255508,
ENSG00000255513, ENSG00000255517, ENSG00000255568, ENSG00000255583, ENSG00000255663, ENSG00000255835, ENSG00000255872, ENSG00000255921, ENSG00000256028, ENSG00000256030, ENSG00000256073, ENSG00000256128, ENSG00000256206, ENSG00000256377, ENSG00000256385, ENSG00000256407, ENSG00000256500, ENSG00000256566, ENSG00000256591, ENSG00000256594, ENSG00000256632, ENSG00000256646, ENSG00000256725, ENSG00000256825, ENSG00000256861,
ENSG00000256950, ENSG00000256966, ENSG00000257135, ENSG00000257155, ENSG00000257221, ENSG00000257252, ENSG00000257254, ENSG00000257303, ENSG00000257327, ENSG00000257341, ENSG00000257355, ENSG00000257379, ENSG00000257433, ENSG00000257489, ENSG00000257718, ENSG00000257800, ENSG00000257839, ENSG00000257921, ENSG00000258017, ENSG00000258048, ENSG00000258072, ENSG00000258082, ENSG00000258101, ENSG00000258168, ENSG00000258186,
ENSG00000258256, ENSG00000258285, ENSG00000258311, ENSG00000258325, ENSG00000258384, ENSG00000258404, ENSG00000258446, ENSG00000258465, ENSG00000258539, ENSG00000258568, ENSG00000258623, ENSG00000258633, ENSG00000258653, ENSG00000258658, ENSG00000258674, ENSG00000258677, ENSG00000258704, ENSG00000258728, ENSG00000258777, ENSG00000258790, ENSG00000258881, ENSG00000258924, ENSG00000258952, ENSG00000258957, ENSG00000258999,
ENSG00000259003, ENSG00000259066, ENSG00000259080, ENSG00000259084, ENSG00000259088, ENSG00000259115, ENSG00000259164, ENSG00000259171, ENSG00000259215, ENSG00000259251, ENSG00000259316, ENSG00000259347, ENSG00000259349, ENSG00000259363, ENSG00000259418, ENSG00000259424, ENSG00000259522, ENSG00000259577, ENSG00000259595, ENSG00000259609, ENSG00000259641, ENSG00000259685, ENSG00000259687, ENSG00000259700, ENSG00000259712,
ENSG00000259747, ENSG00000259753, ENSG00000259784, ENSG00000259788, ENSG00000259799, ENSG00000259827, ENSG00000259867, ENSG00000259943, ENSG00000259984, ENSG00000260000, ENSG00000260007, ENSG00000260018, ENSG00000260093, ENSG00000260101, ENSG00000260170, ENSG00000260213, ENSG00000260249, ENSG00000260274, ENSG00000260281, ENSG00000260282, ENSG00000260285, ENSG00000260342, ENSG00000260352, ENSG00000260404, ENSG00000260443,
ENSG00000260475, ENSG00000260493, ENSG00000260498, ENSG00000260519, ENSG00000260526, ENSG00000260537, ENSG00000260565, ENSG00000260572, ENSG00000260608, ENSG00000260657, ENSG00000260669, ENSG00000260714, ENSG00000260729, ENSG00000260735, ENSG00000260742, ENSG00000260774, ENSG00000260778, ENSG00000260828, ENSG00000260874, ENSG00000260908, ENSG00000260927, ENSG00000260992, ENSG00000261002, ENSG00000261067, ENSG00000261071,
ENSG00000261202, ENSG00000261242, ENSG00000261326, ENSG00000261349, ENSG00000261420, ENSG00000261423, ENSG00000261427, ENSG00000261431, ENSG00000261459, ENSG00000261471, ENSG00000261485, ENSG00000261496, ENSG00000261553, ENSG00000261575, ENSG00000261717, ENSG00000261832, ENSG00000261884, ENSG00000261886, ENSG00000262304, ENSG00000262481, ENSG00000262583, ENSG00000262587, ENSG00000262633, ENSG00000262660, ENSG00000262810,
ENSG00000262879, ENSG00000263020, ENSG00000263063, ENSG00000263212, ENSG00000263307, ENSG00000263620, ENSG00000263627, ENSG00000263709, ENSG00000263809, ENSG00000263884, ENSG00000263934, ENSG00000264070, ENSG00000264148, ENSG00000264187, ENSG00000264216, ENSG00000264300, ENSG00000264538, ENSG00000264545, ENSG00000264668, ENSG00000264772, ENSG00000264920, ENSG00000265008, ENSG00000265342, ENSG00000266202, ENSG00000266844,
ENSG00000266865, ENSG00000266929, ENSG00000266969, ENSG00000267001, ENSG00000267002, ENSG00000267059, ENSG00000267140, ENSG00000267168, ENSG00000267191, ENSG00000267228, ENSG00000267261, ENSG00000267268, ENSG00000267278, ENSG00000267280, ENSG00000267282, ENSG00000267314, ENSG00000267321, ENSG00000267322, ENSG00000267334, ENSG00000267340, ENSG00000267360, ENSG00000267385, ENSG00000267395, ENSG00000267396, ENSG00000267416,
ENSG00000267422, ENSG00000267432, ENSG00000267475, ENSG00000267477, ENSG00000267484, ENSG00000267581, ENSG00000267591, ENSG00000267598, ENSG00000267618, ENSG00000267676, ENSG00000267699, ENSG00000267740, ENSG00000267750, ENSG00000267751, ENSG00000267827, ENSG00000267852, ENSG00000267858, ENSG00000267905, ENSG00000268061, ENSG00000268133, ENSG00000268163, ENSG00000268173, ENSG00000268230, ENSG00000268266, ENSG00000268510,
ENSG00000268643, ENSG00000268750, ENSG00000268790, ENSG00000268804, ENSG00000268858, ENSG00000268870, ENSG00000269038, ENSG00000269054, ENSG00000269145, ENSG00000269181, ENSG00000269243, ENSG00000269303, ENSG00000269307, ENSG00000269473, ENSG00000269514, ENSG00000269533, ENSG00000269590, ENSG00000269646, ENSG00000269749, ENSG00000269859, ENSG00000269921, ENSG00000269961, ENSG00000270024, ENSG00000270069, ENSG00000270136,
ENSG00000270149, ENSG00000270177, ENSG00000270316, ENSG00000270332, ENSG00000270419, ENSG00000270604, ENSG00000270672, ENSG00000270673, ENSG00000270708, ENSG00000270761, ENSG00000271002, ENSG00000271040, ENSG00000271335, ENSG00000271361, ENSG00000271380, ENSG00000271418, ENSG00000271538, ENSG00000271544, ENSG00000271727, ENSG00000271741, ENSG00000271784, ENSG00000271853, ENSG00000271855, ENSG00000271888, ENSG00000271918,
ENSG00000271938, ENSG00000271949, ENSG00000271991, ENSG00000272053, ENSG00000272057, ENSG00000272086, ENSG00000272104, ENSG00000272145, ENSG00000272146, ENSG00000272162, ENSG00000272172, ENSG00000272192, ENSG00000272195, ENSG00000272205, ENSG00000272259, ENSG00000272269, ENSG00000272273, ENSG00000272277, ENSG00000272282, ENSG00000272384, ENSG00000272410, ENSG00000272438, ENSG00000272446, ENSG00000272476, ENSG00000272523,
ENSG00000272524, ENSG00000272525, ENSG00000272556, ENSG00000272562, ENSG00000272617, ENSG00000272645, ENSG00000272647, ENSG00000272657, ENSG00000272662, ENSG00000272677, ENSG00000272693, ENSG00000272721, ENSG00000272734, ENSG00000272741, ENSG00000272752, ENSG00000272762, ENSG00000272772, ENSG00000272822, ENSG00000272853, ENSG00000272869, ENSG00000272888, ENSG00000272894, ENSG00000272896, ENSG00000272916, ENSG00000272917,
ENSG00000272921, ENSG00000272931, ENSG00000272967, ENSG00000272969, ENSG00000272980, ENSG00000272994, ENSG00000273004, ENSG00000273047, ENSG00000273106, ENSG00000273154, ENSG00000273155, ENSG00000273179, ENSG00000273184, ENSG00000273217, ENSG00000273249, ENSG00000273269, ENSG00000273270, ENSG00000273272, ENSG00000273340, ENSG00000273341, ENSG00000273345, ENSG00000273432, ENSG00000273571, ENSG00000273596, ENSG00000273654,
ENSG00000273674, ENSG00000273734, ENSG00000273860, ENSG00000274086, ENSG00000274259, ENSG00000274322, ENSG00000274430, ENSG00000274605, ENSG00000274760, ENSG00000274798, ENSG00000274874, ENSG00000274934, ENSG00000275033, ENSG00000275103, ENSG00000275254, ENSG00000275559, ENSG00000275625, ENSG00000275646, ENSG00000275674, ENSG00000275689, ENSG00000275693, ENSG00000275981, ENSG00000276087, ENSG00000276089, ENSG00000276100,
ENSG00000276105, ENSG00000276116, ENSG00000276185, ENSG00000276302, ENSG00000276494, ENSG00000276528, ENSG00000276784, ENSG00000276805, ENSG00000276991, ENSG00000277072, ENSG00000277108, ENSG00000277142, ENSG00000277324, ENSG00000277427, ENSG00000277460, ENSG00000277465, ENSG00000277496, ENSG00000277502, ENSG00000277511, ENSG00000277524, ENSG00000277602, ENSG00000277782, ENSG00000277830, ENSG00000277967, ENSG00000278013,
ENSG00000278040, ENSG00000278050, ENSG00000278144, ENSG00000278217, ENSG00000278773, ENSG00000278922, ENSG00000278952, ENSG00000278966, ENSG00000279032, ENSG00000279048, ENSG00000279114, ENSG00000279122, ENSG00000279140, ENSG00000279227, ENSG00000279250, ENSG00000279259, ENSG00000279368, ENSG00000279369, ENSG00000279407, ENSG00000279423, ENSG00000279431, ENSG00000279446, ENSG00000279491, ENSG00000279584, ENSG00000279591,
ENSG00000279601, ENSG00000279605, ENSG00000279613, ENSG00000279689, ENSG00000279742, ENSG00000279748, ENSG00000279753, ENSG00000279775, ENSG00000279799, ENSG00000279840, ENSG00000279865, ENSG00000279886, ENSG00000279901, ENSG00000279907, ENSG00000279936, ENSG00000280022, ENSG00000280122, ENSG00000280129, ENSG00000280135, ENSG00000280161, ENSG00000280177, ENSG00000280186, ENSG00000280187, ENSG00000280194, ENSG00000280233,
ENSG00000280247, ENSG00000280277, ENSG00000280303, ENSG00000280304, ENSG00000280326, ENSG00000280331, ENSG00000280367, ENSG00000280417, ENSG00000280426, ENSG00000280440, ENSG00000280530, ENSG00000280571, ENSG00000280671, ENSG00000280734, ENSG00000280778, ENSG00000280893, ENSG00000280987, ENSG00000281010, ENSG00000281311, ENSG00000281348, ENSG00000281501, ENSG00000281641, ENSG00000281741, ENSG00000281855, ENSG00000282278,
ENSG00000282381, ENSG00000282501, ENSG00000282682, ENSG00000282827, ENSG00000282988, ENSG00000282996, ENSG00000283064, ENSG00000283138, ENSG00000283143, ENSG00000283189, ENSG00000283233, ENSG00000283352, ENSG00000283411, ENSG00000283467, ENSG00000283515, ENSG00000283549, ENSG00000283563, ENSG00000283580, ENSG00000283590, ENSG00000283679, ENTPD1, ENTPD1-AS1, ENTPD3-AS1, ENTPD4, ENTPD5,
ENTPD6, ENTPD7, ENTR1, ENTREP3, ENY2, EOGT, EOLA1, EOLA1-DT, EOLA2, EOLA2-DT, EP300, EP300-AS1, EP400P1, EPAS1, EPB41L2, EPB41L4B, EPC1, EPC1-AS1, EPC2, EPCIP-AS1, EPDR1, EPG5, EPHA7, EPHB1, EPHB3,
EPM2A, EPM2A-DT, EPM2AIP1, EPN1, EPN2-AS1, EPOR, EPS15, EPS15L1, EPS8, EPS8L2, EPSTI1, ERAL1, ERAP1, ERBB2, ERBB3, ERBIN, ERC1, ERC2, ERCC1, ERCC2, ERCC4, ERCC6, ERCC6L2, ERCC6L2-AS1, ERF,
ERG28, ERGIC2, ERH, ERI1, ERI2, ERI3, ERICH1, ERICH6, ERICH6-AS1, ERLEC1, ERLIN1, ERLIN2, ERLN, ERMAP, ERMARD, ERMP1, ERN1, ERO1B, ERP29, ERP44, ERRFI1, ERV3-1, ERVK3-1, ESAM, ESAM-AS1,
ESCO1, ESCO2, ESF1, ESPN, ESPNL, ESR2, ESRP2, ESRRA, ESYT1, ESYT2, ETAA1, ETF1, ETFA, ETFB, ETFBKMT, ETFDH, ETFRF1, ETHE1, ETNK1, ETNK1-DT, ETS1, ETV2, ETV3, ETV4, ETV5,
EVI2B, EVI5L, EVL, EWSR1, EXD1, EXD2, EXD3, EXO1, EXO5, EXOC1, EXOC3, EXOC4, EXOC5, EXOC6, EXOC6B, EXOC7, EXOC8, EXOG, EXOSC1, EXOSC10, EXOSC2, EXOSC3, EXOSC4, EXOSC5, EXOSC6,
EXOSC7, EXOSC8, EXOSC9, EXT1, EXT2, EXTL2, EXTL3, EXTL3-AS1, EZH2, EZR, EZR-AS1, F11R, F12, F2R, F3, F8, FA2H, FAAH2, FAAP100, FAAP20, FAAP24, FABP5, FABP5P3, FABP5P5, FABP6,
FADS1, FADS2, FADS3, FAF1, FAF2, FAH, FAHD1, FAHD2A, FAIM, FALEC, FAM107B, FAM110A, FAM111A, FAM111A-DT, FAM111B, FAM114A1, FAM114A2, FAM117A, FAM131A, FAM131C, FAM133B, FAM135A, FAM135A-AS1, FAM13A, FAM13B,
FAM149B1, FAM156A, FAM161A, FAM161B, FAM162A, FAM167A, FAM168A, FAM168B, FAM171A1, FAM171A2, FAM174A, FAM174A-DT, FAM174B, FAM174C, FAM184A, FAM187A, FAM193A, FAM199X, FAM204A, FAM20B, FAM216A, FAM217B, FAM218A, FAM219A, FAM219B,
FAM21EP, FAM220A, FAM221A, FAM222A, FAM222B, FAM227B, FAM228B, FAM229B, FAM239A, FAM32A, FAM3C, FAM50A, FAM53A, FAM53B, FAM66B, FAM76A, FAM76B, FAM78A, FAM81A, FAM86B3P, FAM86C1P, FAM86C2P, FAM86DP, FAM86FP, FAM86HP,
FAM86JP, FAM88B, FAM8A1, FAM90A1, FAM90A10P, FAM91A1, FAN1, FANCA, FANCD2, FANCE, FANCG, FANCI, FANCL, FANK1, FAR1, FARP2, FARS2, FARSA, FARSB, FAS, FASN, FASTK, FASTKD1, FASTKD2, FASTKD3,
FASTKD4, FASTKD5, FAU, FAUP4, FBF1, FBH1, FBL, FBRS, FBXL12, FBXL14, FBXL17, FBXL18, FBXL19, FBXL2, FBXL20, FBXL3, FBXL4, FBXL5, FBXL6, FBXL8, FBXO11, FBXO15, FBXO2, FBXO21, FBXO24,
FBXO25, FBXO28, FBXO3, FBXO30, FBXO31, FBXO33, FBXO34, FBXO34-AS1, FBXO36, FBXO38, FBXO41, FBXO44, FBXO45, FBXO46, FBXO48, FBXO5, FBXO6, FBXO7, FBXO8, FBXW11, FBXW2, FBXW4, FBXW5, FBXW7, FBXW8,
FBXW9, FCER2, FCF1, FCHO1, FCHSD1, FCHSD2, FCMR, FCRL5, FCRLA, FCSK, FDFT1, FDPS, FDX1, FDX2, FDXACB1, FDXR, FEM1A, FEM1AP2, FEM1AP3, FEM1B, FEM1C, FEN1, FER, FERMT3, FERRY3,
FGD2, FGD5-AS1, FGF11, FGF14-AS2, FGF14-IT1, FGF9, FGFR1OP2, FGGY, FGR, FHIP1B, FHIT, FHL1P1, FHL2, FHOD1, FIBP, FICD, FIG4, FIGNL1, FIP1L1, FIRRE, FIRRM, FIS1, FITM2, FIZ1, FJX1,
FKBP10, FKBP11, FKBP14, FKBP15, FKBP1A, FKBP2, FKBP3, FKBP4, FKBP5, FKBP7, FKBP8, FKBPL, FKTN, FKTN-AS1, FLAD1, FLCN, FLG-AS1, FLI1, FLII, FLJ13224, FLJ30679, FLJ33534, FLJ38576, FLNA, FLNC-AS1,
FLOT1, FLRT3, FLVCR2, FLYWCH1, FLYWCH2, FMC1, FMC1-LUC7L2, FMN1, FMNL1, FMNL2, FMNL3, FMO4, FMO5, FMR1, FMR1-AS1, FN3KRP, FNBP1, FNBP4, FNDC11, FNDC3A, FNDC3B, FNDC5, FNIP1, FNIP2, FNTA,
FNTB, FOCAD-AS1, FOS, FOSB, FOSL1, FOSL2, FOXA3, FOXJ2, FOXJ3, FOXK2, FOXM1, FOXN2, FOXN3, FOXN3-AS1, FOXO1, FOXO3, FOXP1, FOXP4, FOXP4-AS1, FOXRED1, FOXRED2, FPGS, FPGT, FPGT-TNNI3K, FRA10AC1,
FRAT1, FRAT2, FRG1, FRG1-DT, FRG1BP, FRG1HP, FRMD4B, FRMD5, FRMD6, FRMD8, FRRS1, FRS2, FRYL, FSAF1, FSCN1, FSD1L, FSD2, FSIP1, FSTL3, FTCDNL1, FTH1, FTL, FTO, FTSJ3, FUBP1,
FUBP3, FUNDC2, FUOM, FURIN, FUS, FUT4, FUT8, FUZ, FXN, FXR1, FXR2, FXYD2, FXYD5, FXYD6, FYB1, FYCO1, FYN, FYRD1, FYTTD1, FZD2, FZD4, FZD4-DT, FZD6, FZD7, FZD9,
FZR1, G2E3, G3BP1, G3BP2, G6PC3, G6PD, GAA, GAB1, GAB2, GABARAP, GABARAPL1, GABARAPL2, GABPA, GABPB1, GAD1, GADD45A, GADD45B, GAK, GALC, GALE, GALK2, GALM, GALNS, GALNT10, GALNT11,
GALNT18, GALNT2, GALNT6, GALNT7-DT, GALT, GAMT, GANAB, GANC, GAPDH, GAPVD1, GAR1, GAR1-DT, GAREM2, GARIN5A, GARNL3, GARRE1, GARS1, GART, GAS2, GAS2L1, GAS2L3, GAS5, GAS6-DT, GATAD2A, GATAD2B,
GATB, GATC, GATD1, GATD1-DT, GATM, GBA1, GBA1LP, GBF1, GBGT1, GBP2, GBP4, GCA, GCAT, GCC1, GCC2-AS1, GCDH, GCFC2, GCH1, GCHFR, GCLC, GCLC-AS1, GCLM, GCN1, GCSAM, GDE1,
GDF11, GDF15, GDF5, GDF9, GDI2, GDPD1, GDPD5, GDPGP1, GEM, GEMIN2, GEMIN4, GEMIN5, GEMIN6, GEMIN7, GEMIN8, GEN1, GET3, GET4, GFER, GFI1, GFI1B, GFM1, GFM2, GFOD1, GFOD2,
GFPT1, GGA1, GGA2, GGA3, GGACT, GGCT, GGCX, GGH, GGNBP2, GGPS1, GGT1, GH1, GHDC, GHRL, GHRLOS, GID4, GID8, GIHCG, GIMAP1, GIMAP1-GIMAP5, GIMAP2, GIN1, GINS1, GINS2, GINS3,
GINS4, GIPC1, GIPC2, GIPR, GIRGL, GIT2, GJA3, GK, GK5, GKAP1, GLA, GLB1, GLB1L, GLCCI1, GLCE, GLDC, GLE1, GLG1, GLI4, GLIDR, GLIPR1L1, GLIS3, GLMN, GLMP, GLO1,
GLOD4, GLRA3, GLRX, GLRX2, GLRX3, GLRX5, GLS, GLT8D1, GLT8D2, GLTC1, GLTP, GLUD1, GLUD1P2, GLUD1P3, GLUL, GLYCTK, GLYR1, GM2A, GMEB1, GMEB2, GMFB, GMFG, GMIP, GMNN, GMPPA,
GMPPB, GMPR2, GNA12, GNA13, GNA15, GNA15-DT, GNAI2, GNAI3, GNAL, GNAS, GNB1, GNB1-DT, GNB1L, GNB2, GNB5, GNE, GNG2, GNG5, GNGT2, GNL1, GNL2, GNL3, GNL3L, GNLY, GNPAT,
GNPDA1, GNPDA2, GNPNAT1, GNPTAB, GNPTG, GNS, GOLGA1, GOLGA2, GOLGA3, GOLGA4, GOLGA5, GOLGA7, GOLGA8B, GOLGA8M, GOLGB1, GOLIM4, GOLM2, GOLPH3, GOLT1A, GOLT1B, GON4L, GON7, GOPC, GORAB, GORAB-AS1,
GORASP1, GORASP2, GOSR1, GOSR2, GOT1, GOT1-DT, GOT2, GP1BA, GPAA1, GPALPP1, GPAM, GPANK1, GPAT3, GPAT4, GPATCH1, GPATCH11, GPATCH2L, GPATCH3, GPATCH4, GPATCH8, GPBP1, GPBP1L1, GPC1, GPCPD1, GPD1L,
GPD2, GPER1, GPHN, GPHRA, GPHRB, GPI, GPN1, GPN2, GPN3, GPNMB, GPR107, GPR108, GPR132, GPR137, GPR137C, GPR141, GPR146, GPR156, GPR157, GPR15LG, GPR160, GPR180, GPR183, GPR19, GPR199P,
GPR3, GPR35, GPR55, GPR63, GPR89P, GPRASP1, GPRC5B, GPRC5C, GPS2, GPSM2, GPSM3, GPX1, GPX4, GRAMD1A, GRAMD1B, GRAMD1C, GRAMD2A, GRAMD2B, GRAMD4, GRAP2, GRB2, GRB7, GRHL1, GRHL3, GRHPR,
GRID2IP, GRIK4, GRIN2A, GRINA, GRIPAP1, GRK2, GRK3, GRK3-AS1, GRK4, GRK5, GRK6, GRN, GRPEL1, GRPEL2, GRSF1, GRWD1, GSAP, GSDMA, GSDMB, GSK3A, GSK3B, GSK3B-DT, GSKIP, GSN, GSPT1,
GSR, GSS, GSTCD, GSTK1, GSTM1, GSTM4, GSTO1, GSTO2, GSTP1, GSTZ1, GTF2A1, GTF2A1-AS1, GTF2B, GTF2E1, GTF2F1, GTF2F2, GTF2H1, GTF2H3, GTF2H5, GTF2I, GTF2IP12, GTF2IP4, GTF2IRD1P1, GTF3A, GTF3C1,
GTF3C2, GTF3C2-AS2, GTF3C3, GTF3C4, GTF3C5, GTF3C6, GTPBP1, GTPBP2, GTPBP3, GTPBP4, GTPBP6, GTPBP8, GUCD1, GUF1, GUK1, GUSBP1, GUSBP11, GUSBP2, GUSBP5, GVINP1, GYG1, GYPC, GYS1, GYS2, GZF1,
H1-10, H1-2, H1-3, H1-4, H1-5, H1-9P, H2AC10P, H2AC11, H2AC12, H2AC13, H2AC14, H2AC15, H2AC16, H2AC17, H2AC20, H2AC21, H2AC25, H2AC4, H2AC6, H2AC7, H2AX, H2AZ1, H2AZ2, H2AZ2-DT, H2BC10,
H2BC11, H2BC12, H2BC13, H2BC14, H2BC15, H2BC17, H2BC18, H2BC21, H2BC26, H2BC3, H2BC4, H2BC5, H2BC6, H2BC7, H2BC8, H2BC9, H3-3A, H3-3B, H3C1, H3C10, H3C11, H3C12, H3C13, H3C4, H3C7,
H3C9P, H4C1, H4C11, H4C12, H4C13, H4C16, H4C2, H4C3, H4C4, H4C5, H4C6, H4C8, H6PD, HAAO, HACD2, HACD3, HACD4, HACL1, HACL2, HADHA, HADHB, HAGH, HAGHL, HAPLN3, HAPSTR1,
HARBI1, HARS1, HARS2, HASPIN, HAT1, HAUS1, HAUS2, HAUS4, HAUS5, HAUS5-DT, HAUS6, HAUS7, HAUS8, HAVCR2, HAX1, HBEGF, HBP1, HBS1L, HCAR3, HCCS, HCCS-DT, HCFC1, HCFC1R1, HCFC2, HCG18,
HCG25, HCG27, HCK, HCLS1, HCP5, HDAC1, HDAC4, HDAC4-AS1, HDAC5, HDAC6, HDAC7, HDDC2, HDDC3, HDGF, HDGFL2, HDHD2, HDHD3, HDHD5, HDHD5-AS1, HDIP1, HDLBP, HEATR1, HEATR3, HEATR5A, HEATR5A-DT,
HEATR5B, HEATR6, HEBP2, HECTD1, HECTD2, HECTD3, HECTD4, HECW2, HEIH, HELB, HELLS, HELQ, HELZ, HELZ2, HEMK2, HERC1, HERC3, HERC4, HERC5, HERPUD1, HERPUD2, HERPUD2-AS1, HES1, HES6, HEXA,
HEXA-AS1, HEXB, HEXD, HEXIM1, HEXIM2, HEY1, HGFAC, HGH1, HGS, HGSNAT, HHAT, HIBADH, HIF1A, HIF1A-AS3, HIF1AN, HIGD1A, HIGD2A, HIGD2B, HIKESHI, HILPDA, HILPDA-AS1, HINFP, HINT2, HIP1, HIPK3,
HIRA, HIRIP3, HIST1H3B, HIST1H3C, HIST2H2AA3, HIVEP1, HIVEP2, HJURP, HK1, HK2, HK2-DT, HLA-A, HLA-B, HLA-C, HLA-DMA, HLA-DMB, HLA-DOA, HLA-DPA1, HLA-DPB1, HLA-DQA1, HLA-DQB1, HLA-DRA, HLA-DRB1, HLA-E, HLA-F,
HLA-F-AS1, HLA-H, HLCS, HLCS-AS1, HLTF, HM13, HM13-AS1, HMBOX1, HMBS, HMCES, HMG20A, HMG20B, HMGA1, HMGA2, HMGB1, HMGB2, HMGB3P22, HMGCL, HMGCR, HMGCS1, HMGN1, HMGN2, HMGN3, HMGN4, HMGN5,
HMGXB3, HMGXB4, HMMR, HMOX1, HMOX2, HMSD, HNF1B, HNRNPA0, HNRNPA1, HNRNPA2B1, HNRNPA3, HNRNPAB, HNRNPC, HNRNPD, HNRNPDL, HNRNPF, HNRNPH1, HNRNPH2, HNRNPH3, HNRNPK, HNRNPL, HNRNPM, HNRNPR, HNRNPU, HNRNPUL1,
HNRNPUL2, HNRNPUL2-BSCL2, HOMER1, HOMER2, HOMEZ, HOOK2, HOOK3, HORMAD2, HOTAIRM1, HOXA1, HOXB6, HOXB7, HOXC-AS1, HOXC4, HOXC6, HOXC9, HP1BP3, HPCAL1, HPDL, HPF1, HPS1, HPS3, HPS4, HPS5, HPS6,
HRAS, HROB, HS1BP3, HS6ST1, HSBP1, HSCB, HSD11B1L, HSD17B1-AS1, HSD17B10, HSD17B11, HSD17B12, HSD17B14, HSD17B4, HSD17B6, HSD17B7, HSD52, HSDL1, HSDL2, HSF1, HSF2BP, HSH2D, HSP90AA1, HSP90AB1, HSP90B1, HSPA13,
HSPA14, HSPA1A, HSPA1L, HSPA2, HSPA2-AS1, HSPA4L, HSPA5, HSPA5-DT, HSPA8, HSPA9, HSPB1, HSPB6, HSPB9, HSPBAP1, HSPD1, HSPE1, HSPE1-MOB4, HSPH1, HTATIP2, HTATSF1, HTD2, HTR5A, HTRA2, HTT, HTT-AS,
HUWE1, HVCN1, HYAL2, HYAL3, HYCC1, HYCC2, HYI, HYI-AS1, HYLS1, HYOU1, HYPK, IAH1, IARS1, IBA57, IBA57-DT, IBTK, ICA1L, ICAM1, ICAM2, ICAM3, ICAM4, ICE1, ICE2, ICMT, ICMT-DT,
ID1, ID2, ID2-AS1, ID3, IDE, IDH1, IDH1-AS1, IDH2, IDH3A, IDH3B, IDH3G, IDI2-AS1, IDNK, IDS, IDUA, IER3, IER3IP1, IER5, IER5L, IFFO2, IFI16, IFI27L1, IFI27L2, IFI30, IFI35,
IFI6, IFIH1, IFIT2, IFIT3, IFITM1, IFNAR1, IFNG-AS1, IFNGR1, IFNGR2, IFRD1, IFRD2, IFT140, IFT172, IFT20, IFT22, IFT25, IFT27, IFT38, IFT46, IFT52, IFT70B, IFT74, IFT74-AS1, IFT80, IFT81,
IFT88, IGF1R, IGF2BP3, IGF2R, IGFBP7, IGFLR1, IGHJ3P, IGHJ6, IGHM, IGHMBP2, IGHV3-15, IGHV3-23, IGHV5-78, IGKV4-1, IGLC2, IGLV4-60, IGLV4-69, IGLV6-57, IGSF8, IK, IKBKB, IKBKB-DT, IKBKE, IKBKG, IKZF1,
IKZF2, IKZF3, IKZF5, IL10RA, IL12A, IL12RB1, IL15RA, IL16, IL17RB, IL18R1, IL21R, IL23A, IL23R, IL2RB, IL2RG, IL32, IL3RA, IL4I1, IL4R, IL5, IL5RA, IL6ST, IL6ST-DT, IL9R, ILDR1,
ILF2, ILF3, ILF3-DT, ILK, ILKAP, ILRUN, ILRUN-AS1, IMMP1L, IMMP2L, IMMT, IMP3, IMP4, IMPA1, IMPA2, IMPDH1, IMPDH2, IMPG1, INAFM1, INAVA, INCA1, INCENP, INF2, ING1, ING2, ING2-DT,
ING3, ING4, ING5, INIP, INKA1, INKA2, INKA2-AS1, INO80, INO80B, INO80B-WBP1, INO80C, INO80E, INPP1, INPP4A, INPP5A, INPP5B, INPP5D, INPP5E, INPP5F, INPPL1, INSIG1, INSIG1-DT, INSIG2, INSM2, INSR,
INTS10, INTS11, INTS12, INTS13, INTS14, INTS2, INTS3, INTS4, INTS5, INTS6, INTS6-AS1, INTS6L, INTS6L-AS1, INTS7, INTS9, INVS, IP6K1, IP6K2, IPCEF1, IPMK, IPO11, IPO13, IPO4, IPO5, IPO7,
IPO8, IPO9-AS1, IPPK, IQCB1, IQCE, IQCF3, IQCH, IQCH-AS1, IQCK, IQGAP1, IQGAP2, IQSEC1, IQUB, IRAG1-AS1, IRAG2, IRAK3, IRAK4, IREB2, IRF1, IRF2, IRF2-DT, IRF2BP2, IRF2BPL, IRF3, IRF4,
IRF5, IRF7, IRF8, IRF9, IRGQ, IRS2, ISCA1, ISCA2, ISCU, ISG15, ISG20, ISG20L2, ISL2, ISLR2, ISOC1, ISOC2, IST1, ISY1, ISY1-RAB43, ITCH, ITFG1, ITFG2, ITFG2-AS1, ITGA1, ITGA4,
ITGA7, ITGAE, ITGAV, ITGAX, ITGB1, ITGB1BP1, ITGB3, ITGB3BP, ITGB4, ITIH1, ITPKA, ITPKB, ITPKC, ITPR1, ITPR1-DT, ITPR2, ITPR3, ITPRID2, ITPRIP, ITPRIPL1, ITPRIPL2, ITSN1, ITSN2, IVD, IVL,
IVNS1ABP, IWS1, IZUMO4, JADE1, JADE2, JAGN1, JAK3, JAKMIP1, JAML, JARID2, JDP2, JKAMP, JMJD1C, JMJD1C-AS1, JMJD4, JMJD6, JMJD7, JMJD7-PLA2G4B, JMJD8, JMY, JOSD1, JPH4, JPT1, JPT2, JPX
